Organism: Homo sapiens
Source: ChEA3 tissue library, innate immunity
Content: genes co-expressed with the factor in samples of this tissue

Co-expressed genes (300):
RABGEF1, IER3, IRAK2, TLNRD1, NFKBIA, AMPD3, MMP19, PRKAG2, MAP2K3, SNX9, MAFK, SAV1, CXCL2, MB21D2, ICAM1, PLK3, SOCS3, WTAP, YRDC, PIM3, SERPINB2, DYRK3, TNIP2, FAM107B, KMO,
PLAUR, TICAM1, FNIP2, SMIM3, EREG, ADORA2A, UBE2D1, STX11, INSIG1, TNFAIP8, ATF3, TP53BP2, SBK3, COQ10B, SLCO4A1, CXCL8, WI2-1896O14.1, CH17-472G23.4, MAMLD1, PTGER2, ARL8B, PFKFB3, LRRFIP2, ZC3H12A, TJP2,
TGIF1, CCL3, SBNO2, ELL2, LCP2, PPP3CC, NFE2L2, ELOVL7, SOD2, ARFGAP3, FKRP, ANKLE2, USP12, EHD1, NFKB2, PIM1, HIVEP2, KLHL21, AC013461.1, RP11-465B22.3, PTPN1, AC010980.2, CEBPB, ACSL5, F3,
RIPK2, LRP12, TNF, GMEB2, EIF1B, GADD45B, NFKBIZ, PDGFB, OTUD1, ZNF267, CCL4, RP11-456P18.2, PDE4DIP, IL6R, CXCL3, HLX, TRIM25, RBBP8, IL36RN, COXFA4L3, CHST7, SGPP2, NAMPT, MAP3K8, PNRC1,
SNN, IL4R, NINJ1, IER5, ELL, ABI1, GPAT4, PPP1R15B, TCHH, TMEM185B, SDC4, TRMT5, PNP, RHEB, RELA, ZFYVE28, SLC19A2, JUNB, TRIP10, TIPARP, PALM2AKAP2, PTGS2, MCTP1, BANP, BTBD19,
CSF2, KLF9, BACH1, TNFAIP3, MAFG, DRAM1, SLC41A2, KBTBD8, NDEL1, PDSS1, TMEM217, RASL11A, SRC, IL1B, EPOP, MSANTD3, LITAF, SLC16A10, EMD, B4GALT5, BCL3, GSDME, HS3ST3B1, C8orf76, GJB2,
PAPSS2, FOSL2, C11orf91, CANT1, GLA, ABL2, ELK1, PPTC7, STARD8, ARID5A, SPMIP3, DNAJB9, DSE, ACTN2, TTC4, SMS, NFKBIB, CDKN1A, SMOX, TNFRSF1B, ZSCAN5A, GCLM, SERPINB8, BTG3, TNIP1,
MNMIP1, B4GALT1, CD44, DNAJB6, IL10, DVL1, CLDN14, MGAT2, FBXL12, BTBD7, IL19, RP11-169L17.5, RIOX1, IL20, CEMIP2, BCAR3, PHLDA2, ACSL1, STK26, TNIP3, KANK1, PTGES3P1, DDX60L, SPATA2, RHBDF2,
HES1, MAD2L1BP, PBX4, CCR5, RP1-47A17.1, RIPK1, NFKB1, ADA, STAT4, SPHK1, ICAM4, E2F6, CASP1, ANXA1, G0S2, STX4, PSEN1, FLVCR2, C2orf76, PPP4R1L, LACTB, CDKN2B, AFG2B, CASP4, RP4-635A23.4,
RYBP, N4BP1, RNF185, SIK3, CYRIA, CHMP4B, XIRP1, DNTTIP2, LILRB3, MXD1, SLC11A2, ARL5B, RAB35, RAB5A, CRLF1, RILPL2, SLC2A6, SCN1B, STK17A, GPR132, IL1RN, ERO1B, MPZL1, URGCP, CFAP99,
ABTB2, SCML1, PCGF5, CCRL2, THAP2, TNFRSF10A, GPR137B, TRAF1, ZBTB43, RUNX1, BAG3, RPSAP50, IPPK, RNF19B, CCL3L3, SCARF1, RP11-779O18.2, LRCH1, CC2D1B, ASTL, PLEKHM2, IMPDH1P10, STRIP2, SLC25A33, STX3,
GPR3, BCL2A1, MOB2, SLC6A3, UPP1, RBM22, PNPLA8, IL36G, ABCC1, NCS1, RHOU, RFFL, SLC25A34, SLC7A5, SLC43A3, NIPAL4, ADM, SRGN, ZNF277, TRAF3IP2, WBP4, OSER1, METRNL, DNAJB5, IL7R

Transcription factor: ETS2 (ETS proto-oncogene 2, transcription factor)
